microRNA set: Highly expressed in Prostate epithelial cell
Species: Mus musculus
Database: miEAA, Cellular miRNAome Highly expressed mature

microRNAs (15):
mmu-let-7c-5p, mmu-let-7f-5p, mmu-miR-100-5p, mmu-miR-148a-3p, mmu-miR-182-5p, mmu-miR-191-5p, mmu-miR-192-5p, mmu-miR-205-5p, mmu-miR-21a-5p, mmu-miR-22-3p, mmu-miR-26a-5p, mmu-miR-27a-3p, mmu-miR-30a-5p, mmu-miR-31-5p, mmu-miR-92a-3p
